microRNA set: filamentous actin (GO:0031941)
Species: Homo sapiens
Database: miEAA, GO Annotations indirect mature

microRNAs (539):
hsa-let-7a-5p, hsa-let-7b-5p, hsa-let-7c-5p, hsa-let-7d-5p, hsa-let-7e-5p, hsa-let-7f-5p, hsa-let-7g-5p, hsa-let-7i-5p, hsa-miR-1-3p, hsa-miR-101-3p, hsa-miR-103b, hsa-miR-106a-3p, hsa-miR-106a-5p, hsa-miR-106b-5p, hsa-miR-10a-5p, hsa-miR-1180-3p, hsa-miR-1200, hsa-miR-1207-5p, hsa-miR-122-5p, hsa-miR-1224-3p, hsa-miR-1238-3p, hsa-miR-124-3p, hsa-miR-1247-3p, hsa-miR-1250-3p, hsa-miR-1264,
hsa-miR-1271-3p, hsa-miR-1277-5p, hsa-miR-128-3p, hsa-miR-1281, hsa-miR-1285-3p, hsa-miR-1287-5p, hsa-miR-1289, hsa-miR-129-5p, hsa-miR-1301-3p, hsa-miR-1304-3p, hsa-miR-1305, hsa-miR-1307-3p, hsa-miR-130a-3p, hsa-miR-130b-3p, hsa-miR-132-3p, hsa-miR-133a-3p, hsa-miR-133a-5p, hsa-miR-1343-3p, hsa-miR-135b-3p, hsa-miR-137-3p, hsa-miR-138-5p, hsa-miR-139-5p, hsa-miR-140-3p, hsa-miR-140-5p, hsa-miR-141-5p,
hsa-miR-142-3p, hsa-miR-143-3p, hsa-miR-143-5p, hsa-miR-145-5p, hsa-miR-146a-3p, hsa-miR-146a-5p, hsa-miR-146b-5p, hsa-miR-1470, hsa-miR-148a-3p, hsa-miR-148b-3p, hsa-miR-149-3p, hsa-miR-149-5p, hsa-miR-152-3p, hsa-miR-153-5p, hsa-miR-155-3p, hsa-miR-155-5p, hsa-miR-15a-5p, hsa-miR-15b-3p, hsa-miR-15b-5p, hsa-miR-16-5p, hsa-miR-17-5p, hsa-miR-181a-2-3p, hsa-miR-181b-5p, hsa-miR-186-5p, hsa-miR-188-5p,
hsa-miR-18a-3p, hsa-miR-18b-5p, hsa-miR-1909-3p, hsa-miR-190a-3p, hsa-miR-1910-3p, hsa-miR-192-5p, hsa-miR-193b-3p, hsa-miR-193b-5p, hsa-miR-195-5p, hsa-miR-196a-3p, hsa-miR-197-3p, hsa-miR-1972, hsa-miR-19b-3p, hsa-miR-203b-3p, hsa-miR-204-3p, hsa-miR-204-5p, hsa-miR-205-3p, hsa-miR-20a-3p, hsa-miR-20a-5p, hsa-miR-20b-5p, hsa-miR-211-3p, hsa-miR-211-5p, hsa-miR-2116-3p, hsa-miR-215-5p, hsa-miR-216a-3p,
hsa-miR-218-5p, hsa-miR-219b-3p, hsa-miR-22-3p, hsa-miR-222-3p, hsa-miR-223-5p, hsa-miR-2278, hsa-miR-23a-5p, hsa-miR-23b-5p, hsa-miR-24-3p, hsa-miR-25-5p, hsa-miR-2682-5p, hsa-miR-26b-5p, hsa-miR-27a-3p, hsa-miR-27b-3p, hsa-miR-297, hsa-miR-299-3p, hsa-miR-301a-3p, hsa-miR-301a-5p, hsa-miR-301b-3p, hsa-miR-301b-5p, hsa-miR-302f, hsa-miR-3065-3p, hsa-miR-3074-5p, hsa-miR-30a-5p, hsa-miR-30b-5p,
hsa-miR-30c-1-3p, hsa-miR-30c-2-3p, hsa-miR-30c-5p, hsa-miR-30d-5p, hsa-miR-30e-5p, hsa-miR-3122, hsa-miR-3127-3p, hsa-miR-3127-5p, hsa-miR-3135b, hsa-miR-3148, hsa-miR-3149, hsa-miR-3150b-3p, hsa-miR-3151-5p, hsa-miR-3152-5p, hsa-miR-3155a, hsa-miR-3155b, hsa-miR-3163, hsa-miR-3170, hsa-miR-3173-3p, hsa-miR-3179, hsa-miR-3182, hsa-miR-3187-3p, hsa-miR-3187-5p, hsa-miR-3194-5p, hsa-miR-3198,
hsa-miR-32-3p, hsa-miR-32-5p, hsa-miR-3202, hsa-miR-320a-3p, hsa-miR-323a-5p, hsa-miR-324-3p, hsa-miR-324-5p, hsa-miR-328-5p, hsa-miR-329-3p, hsa-miR-335-3p, hsa-miR-335-5p, hsa-miR-339-5p, hsa-miR-33a-3p, hsa-miR-33b-3p, hsa-miR-34a-5p, hsa-miR-34b-5p, hsa-miR-34c-3p, hsa-miR-3606-3p, hsa-miR-3606-5p, hsa-miR-3613-3p, hsa-miR-3614-5p, hsa-miR-3615, hsa-miR-362-3p, hsa-miR-3650, hsa-miR-3652,
hsa-miR-3662, hsa-miR-3663-5p, hsa-miR-3664-5p, hsa-miR-3666, hsa-miR-3667-3p, hsa-miR-3672, hsa-miR-3675-3p, hsa-miR-3681-3p, hsa-miR-3685, hsa-miR-3688-3p, hsa-miR-3692-3p, hsa-miR-3692-5p, hsa-miR-370-3p, hsa-miR-3714, hsa-miR-371b-3p, hsa-miR-374a-3p, hsa-miR-375-3p, hsa-miR-376a-3p, hsa-miR-376b-3p, hsa-miR-377-3p, hsa-miR-378a-5p, hsa-miR-382-3p, hsa-miR-383-5p, hsa-miR-3913-3p, hsa-miR-3913-5p,
hsa-miR-3918, hsa-miR-3921, hsa-miR-3929, hsa-miR-3937, hsa-miR-3941, hsa-miR-3976, hsa-miR-409-3p, hsa-miR-421, hsa-miR-423-3p, hsa-miR-424-5p, hsa-miR-4252, hsa-miR-4258, hsa-miR-4267, hsa-miR-4270, hsa-miR-4271, hsa-miR-4276, hsa-miR-4284, hsa-miR-4293, hsa-miR-4294, hsa-miR-4295, hsa-miR-4297, hsa-miR-4309, hsa-miR-4324, hsa-miR-433-3p, hsa-miR-4423-5p,
hsa-miR-4427, hsa-miR-4428, hsa-miR-4430, hsa-miR-4433a-3p, hsa-miR-4434, hsa-miR-4435, hsa-miR-4438, hsa-miR-4441, hsa-miR-4444, hsa-miR-4446-3p, hsa-miR-4446-5p, hsa-miR-4447, hsa-miR-4453, hsa-miR-4458, hsa-miR-4472, hsa-miR-4477a, hsa-miR-4478, hsa-miR-4485-5p, hsa-miR-4491, hsa-miR-4497, hsa-miR-449b-3p, hsa-miR-449c-5p, hsa-miR-4500, hsa-miR-450a-1-3p, hsa-miR-4516,
hsa-miR-4517, hsa-miR-4519, hsa-miR-4520-5p, hsa-miR-4522, hsa-miR-4524a-5p, hsa-miR-4524b-5p, hsa-miR-4531, hsa-miR-4537, hsa-miR-4538, hsa-miR-454-3p, hsa-miR-4635, hsa-miR-4638-5p, hsa-miR-4641, hsa-miR-4646-5p, hsa-miR-4650-5p, hsa-miR-4653-5p, hsa-miR-4657, hsa-miR-4664-3p, hsa-miR-4667-3p, hsa-miR-4668-5p, hsa-miR-4680-3p, hsa-miR-4680-5p, hsa-miR-4684-5p, hsa-miR-4687-3p, hsa-miR-4687-5p,
hsa-miR-4689, hsa-miR-4691-3p, hsa-miR-4701-5p, hsa-miR-4706, hsa-miR-4708-5p, hsa-miR-4710, hsa-miR-4713-5p, hsa-miR-4716-5p, hsa-miR-4717-3p, hsa-miR-4719, hsa-miR-4722-3p, hsa-miR-4723-5p, hsa-miR-4725-3p, hsa-miR-4728-5p, hsa-miR-4731-3p, hsa-miR-4731-5p, hsa-miR-4732-3p, hsa-miR-4734, hsa-miR-4738-5p, hsa-miR-4747-5p, hsa-miR-4749-5p, hsa-miR-4755-3p, hsa-miR-4755-5p, hsa-miR-4758-3p, hsa-miR-4763-3p,
hsa-miR-4763-5p, hsa-miR-4770, hsa-miR-4772-3p, hsa-miR-4772-5p, hsa-miR-4774-3p, hsa-miR-4775, hsa-miR-4781-3p, hsa-miR-4784, hsa-miR-4787-5p, hsa-miR-4789-5p, hsa-miR-4793-3p, hsa-miR-4797-5p, hsa-miR-4801, hsa-miR-484, hsa-miR-489-3p, hsa-miR-491-3p, hsa-miR-491-5p, hsa-miR-497-5p, hsa-miR-498-5p, hsa-miR-5006-3p, hsa-miR-5007-5p, hsa-miR-5011-5p, hsa-miR-503-5p, hsa-miR-504-3p, hsa-miR-504-5p,
hsa-miR-508-3p, hsa-miR-508-5p, hsa-miR-513a-3p, hsa-miR-513c-3p, hsa-miR-515-3p, hsa-miR-516a-3p, hsa-miR-516b-3p, hsa-miR-5187-3p, hsa-miR-5189-5p, hsa-miR-5196-5p, hsa-miR-519d-3p, hsa-miR-519e-3p, hsa-miR-526b-3p, hsa-miR-544a, hsa-miR-544b, hsa-miR-548aa, hsa-miR-548ac, hsa-miR-548ae-3p, hsa-miR-548ah-3p, hsa-miR-548aj-3p, hsa-miR-548am-3p, hsa-miR-548ao-5p, hsa-miR-548ap-3p, hsa-miR-548aq-3p, hsa-miR-548as-3p,
hsa-miR-548at-3p, hsa-miR-548ax, hsa-miR-548ay-3p, hsa-miR-548az-5p, hsa-miR-548bb-3p, hsa-miR-548c-3p, hsa-miR-548d-3p, hsa-miR-548e-5p, hsa-miR-548h-3p, hsa-miR-548j-3p, hsa-miR-548n, hsa-miR-548s, hsa-miR-548t-3p, hsa-miR-548t-5p, hsa-miR-548x-3p, hsa-miR-548z, hsa-miR-550a-3-5p, hsa-miR-550a-5p, hsa-miR-551b-5p, hsa-miR-5572, hsa-miR-5581-5p, hsa-miR-5584-5p, hsa-miR-5585-5p, hsa-miR-5586-3p, hsa-miR-5586-5p,
hsa-miR-5587-5p, hsa-miR-5589-5p, hsa-miR-567, hsa-miR-568, hsa-miR-5681b, hsa-miR-5698, hsa-miR-570-3p, hsa-miR-5701, hsa-miR-5702, hsa-miR-5703, hsa-miR-576-5p, hsa-miR-581, hsa-miR-582-3p, hsa-miR-582-5p, hsa-miR-586, hsa-miR-588, hsa-miR-590-3p, hsa-miR-593-3p, hsa-miR-603, hsa-miR-607, hsa-miR-6073, hsa-miR-6074, hsa-miR-6079, hsa-miR-6083, hsa-miR-6088,
hsa-miR-612, hsa-miR-6124, hsa-miR-6131, hsa-miR-6132, hsa-miR-615-3p, hsa-miR-623, hsa-miR-625-3p, hsa-miR-629-3p, hsa-miR-640, hsa-miR-646, hsa-miR-6499-3p, hsa-miR-6500-3p, hsa-miR-6501-5p, hsa-miR-6509-3p, hsa-miR-6510-3p, hsa-miR-6511a-5p, hsa-miR-6512-3p, hsa-miR-6513-5p, hsa-miR-655-5p, hsa-miR-658, hsa-miR-660-3p, hsa-miR-661, hsa-miR-664a-3p, hsa-miR-664b-3p, hsa-miR-665,
hsa-miR-670-3p, hsa-miR-6719-3p, hsa-miR-6720-5p, hsa-miR-6722-3p, hsa-miR-6727-3p, hsa-miR-6731-5p, hsa-miR-6737-5p, hsa-miR-6741-3p, hsa-miR-6742-3p, hsa-miR-6742-5p, hsa-miR-6747-3p, hsa-miR-6754-5p, hsa-miR-6756-3p, hsa-miR-6762-3p, hsa-miR-6768-5p, hsa-miR-6771-3p, hsa-miR-6778-3p, hsa-miR-6780b-5p, hsa-miR-6783-3p, hsa-miR-6783-5p, hsa-miR-6785-5p, hsa-miR-6788-5p, hsa-miR-6790-3p, hsa-miR-6791-3p, hsa-miR-6795-5p,
hsa-miR-6796-5p, hsa-miR-6799-5p, hsa-miR-6800-3p, hsa-miR-6802-5p, hsa-miR-6804-3p, hsa-miR-6804-5p, hsa-miR-6806-5p, hsa-miR-6807-5p, hsa-miR-6808-5p, hsa-miR-6812-5p, hsa-miR-6813-3p, hsa-miR-6815-5p, hsa-miR-6818-3p, hsa-miR-6819-5p, hsa-miR-6821-3p, hsa-miR-6825-5p, hsa-miR-6828-5p, hsa-miR-6829-3p, hsa-miR-6829-5p, hsa-miR-6832-3p, hsa-miR-6836-3p, hsa-miR-6836-5p, hsa-miR-6838-5p, hsa-miR-6843-3p, hsa-miR-6847-3p,
hsa-miR-6848-3p, hsa-miR-6849-3p, hsa-miR-6852-5p, hsa-miR-6855-5p, hsa-miR-6856-3p, hsa-miR-6858-5p, hsa-miR-6860, hsa-miR-6864-3p, hsa-miR-6865-5p, hsa-miR-6866-3p, hsa-miR-6867-3p, hsa-miR-6870-5p, hsa-miR-6871-5p, hsa-miR-6872-3p, hsa-miR-6878-5p, hsa-miR-6879-5p, hsa-miR-6880-5p, hsa-miR-6883-5p, hsa-miR-6885-5p, hsa-miR-6887-5p, hsa-miR-6890-3p, hsa-miR-6891-5p, hsa-miR-6893-3p, hsa-miR-6893-5p, hsa-miR-6894-3p,
hsa-miR-6895-3p, hsa-miR-7106-3p, hsa-miR-7106-5p, hsa-miR-7108-3p, hsa-miR-7109-5p, hsa-miR-7111-5p, hsa-miR-7151-3p, hsa-miR-7152-5p, hsa-miR-7155-5p, hsa-miR-7158-3p, hsa-miR-7158-5p, hsa-miR-7162-5p, hsa-miR-744-3p, hsa-miR-744-5p, hsa-miR-759, hsa-miR-765, hsa-miR-766-3p, hsa-miR-7703, hsa-miR-7850-5p, hsa-miR-8057, hsa-miR-8085, hsa-miR-8485, hsa-miR-873-3p, hsa-miR-876-3p, hsa-miR-887-5p,
hsa-miR-891b, hsa-miR-9-5p, hsa-miR-921, hsa-miR-922, hsa-miR-924, hsa-miR-92a-3p, hsa-miR-92b-3p, hsa-miR-93-5p, hsa-miR-939-3p, hsa-miR-940, hsa-miR-942-5p, hsa-miR-95-5p, hsa-miR-9500, hsa-miR-98-5p
